Organism: Mus musculus
Source: miEAA, miRWalk GO mature

microRNAs (6):
- mmu-miR-301b-3p
- mmu-miR-511-3p
- mmu-miR-136-5p
- mmu-miR-324-3p
- mmu-let-7b-5p
- mmu-miR-149-5p

microRNA set: GO0051298 centrosome duplication
